GO term: lipopolysaccharide binding
Species: Danio rerio
Database: Gene Ontology annotations
Description: Binding to a lipopolysaccharide.
Identifier: GO:0001530
Synonyms: LPS binding
Parent terms: is a lipid binding; is a carbohydrate derivative binding
Aspect: molecular function
Evidence codes: IBA biological aspect of ancestor; IDA direct assay; IEA electronic annotation; ISS sequence or structural similarity

Genes annotated directly (12):
- caspb (caspase b): enables, IDA (part of defense response to bacterium; directly positively regulates cysteine-type endopeptidase activity) PMID:30076291
- cd59a (CD59 molecule (CD59 blood group) a): enables, IDA PMID:23707788
- hamp (hepcidin antimicrobial peptide): enables, IDA PMID:24787654
- ly96 (lymphocyte antigen 96): enables, IEA
- ly97.2 (lymphocyte antigen 97, tandem duplicate 2): enables, IDA PMID:27980020
- ninj1 (ninjurin 1): enables, ISS
- tlr4al (toll-like receptor 4a, like): enables, IBA
- tlr4ba (toll-like receptor 4b, duplicate a): enables, IBA
- tlr4bb (toll-like receptor 4b, duplicate b): enables, IBA
- vtg2 (vitellogenin 2): enables, IDA PMID:23867754
- znf365 (zinc finger protein 365): enables, IDA PMID:29042450
- zranb2 (zinc finger, RAN-binding domain containing 2): enables, IDA PMID:26740623; IBA
